Organism: Homo sapiens
Source: GenCC gene-disease validity submissions

Genes (2):
- MPC1: limited (autosomal recessive, Ambry Genetics); strong (autosomal recessive, Labcorp Genetics (formerly Invitae)) PMID:22628558; supportive (autosomal recessive, Orphanet) PMID:22628558; strong (autosomal recessive, PanelApp Australia) PMID:22628558 PMID:34873722
- MPC2: moderate (autosomal recessive, PanelApp Australia) PMID:36417180

Disease: mitochondrial pyruvate carrier deficiency
Identifier: MONDO:0013877
